GO term: L-histidine catabolic process
Species: Macaca mulatta
Database: Gene Ontology annotations
Description: The chemical reactions and pathways resulting in the breakdown of L-histidine.
Identifier: GO:0006548
Synonyms: histidine breakdown; histidine catabolism; histidine degradation
Parent terms: is a amino acid catabolic process; is a aromatic amino acid catabolic process; is a imidazole-containing compound catabolic process; is a proteinogenic amino acid catabolic process
Aspect: biological process
Evidence codes: IBA biological aspect of ancestor; IEA electronic annotation

Genes annotated directly (5):
- UROC1 (urocanate hydratase 1): involved in, IBA; IEA
- HDC (histidine decarboxylase): involved in, IBA; IEA
- AMDHD1 (amidohydrolase domain containing 1): involved in, IEA; IBA
- FTCD (formimidoyltransferase cyclodeaminase): involved in, IEA
- HAL (histidine ammonia-lyase): involved in, IBA; IEA
